# negative regulation of bone remodeling

Organism: Homo sapiens
Source: Gene Ontology annotations
Aspect: biological process
Evidence codes: IMP mutant phenotype

Any process that stops, prevents, or reduces the frequency, rate or extent of bone remodeling.

Genes annotated directly (2):
- SFRP1 (secreted frizzled related protein 1): involved in, IMP PMID:19072540
- GREM1 (gremlin 1, DAN family BMP antagonist): involved in, IMP PMID:15539560

Further genes annotated to more specific terms (15):
- CALCA (calcitonin related polypeptide alpha)
- CARTPT (CART prepropeptide)
- CD38 (CD38 molecule)
- CSK (C-terminal Src kinase)
- DUSP18 (dual specificity phosphatase 18)
- GPR137 (G protein-coupled receptor 137)
- GPR137B (G protein-coupled receptor 137B)
- IL6 (interleukin 6)
- INPP5D (inositol polyphosphate-5-phosphatase D)
- KISS1 (KiSS-1 metastasis suppressor)
- KISS1R (KISS1 receptor)
- P2RX7 (purinergic receptor P2X 7)
- TMEM119 (transmembrane protein 119)
- TNFAIP3 (TNF alpha induced protein 3)
- UBASH3B (ubiquitin associated and SH3 domain containing B)

Identifier: GO:0046851
Synonyms: down regulation of bone remodeling; down-regulation of bone remodeling; downregulation of bone remodeling; negative regulation of bone remodelling
Parent terms: is a negative regulation of tissue remodeling; is a regulation of bone remodeling
Regulates: negatively regulates bone remodeling
Child terms with annotated genes: negative regulation of bone resorption (15)
